Organism: Homo sapiens
Source: Harmonizome dataset DISEASES Text-mining Gene-Disease Association Evidence Scores 2025
Set type: disease
Association: gene-disease associations from automated text-mining of biomedical literature
Measurement: association by text-mining

Genes (212):
MB, CKMT2, CKMT1B, CKM, CKB, PIK3C2A, CPT2, PYGM, ACADVL, LPIN1, ETFDH, PGAM2, AMPD1, RYR1, HADHA, PHKA1, GPT, COQ8A, COQ2, PDSS1, LPIN3, HMGCR, PDSS2, DMD, FKRP,
LPIN2, ANO5, PFKM, SGCA, HADHB, ISCU, PYGL, PGK1, CACNA1S, FDX2, SLC25A20, PYGB, GPT2, COQ6, COQ9, PGK2, LDHA, DYSF, GBE1, APTX, PHKB, COQ5, CAPN3, GMPPB, ALB,
ACO2, CRP, ENO3, F3, COQ3, AGL, SGCG, COQ7, HADH, COQ4, F2, MYOT, ETFB, PLPP2, LCN2, HP, SLC22A5, SLCO1B1, ISCA2, INS, REN, STAC3, DNAH8, BCS1L, SGCB,
ACO1, PHKG1, COQ8B, CYP3A4, ETFA, COX14, DAG1, ISCA1, IBA57, CPT1B, ACTN3, ACADM, HAVCR1, PLPP3, AVP, PHKG2, NFU1, LYRM4, ECHS1, HSCB, ADORA3, COX6B1, PLA2G2A, FDXR, BOLA3,
GYS1, PFKL, NUBPL, ACADL, MYH14, MPV17, ACE, CAV3, CYCS, CPT1A, COA3, FKTN, PGM1, GYG1, SURF1, ATP2A1, FLAD1, COX10, PHKA2, MORC3, COX20, TTC19, AMPD3, SCO1, TNNI3,
MUSK, GAA, POLG, SGCD, COA7, AMPD2, CNBP, LYRM7, FXN, AGK, PLB1, GLRX5, IL6, PPARGC1A, ACAD9, COX15, NFS1, CS, POMT1, SUCLA2, TACO1, TTN, CST3, POMT2, LDHC,
PPIG, SCN4A, ABHD5, DGUOK, TNF, PPARA, SDHAF1, PET100, UTRN, TIGD4, COX6A2, COA5, CLCN1, SAE1, TRIM33, ENTPD2, CUBN, GYS2, GOT1, SCO2, FBXO32, IL1B, ABCB7, CASQ1, SUCLG1,
COX6A1, POLG2, RAPSN, CYP2C9, PCSK9, PNPLA2, CHKB, MYH3, GPX3, PFKP, EXOSC10, COX18, PET117, SLC25A4, DOK7, NUBP1, DMPK, LRP2, TANGO2, CAVIN4, SUGP2, DHODH, NDUFS8, ZCCHC13, GPX6,
GPX5, GPX8, UQCRFS1, GPX7, GPX2, MRPS16, QDPR, AGT, GFPT1, LIAS, ALDOA, ADCK2

Gene list: Myoglobinuria
Presence of myoglobin in the urine. (Human Phenotype Ontology, HP_0002913)
